Bladder Female 40-49
Homo sapiens, Enrichr library GTEx Tissues V8 2023

Set type: genes expressed above or below average in a tissue or tissue sample
Resource: https://gtexportal.org/home/

Up-regulated or higher (100):
- ABCC4 (ATP binding cassette subfamily C member 4 (PEL blood group))
- ACER2 (alkaline ceramidase 2)
- ALDH1B1 (aldehyde dehydrogenase 1 family member B1)
- BAG2 (BAG cochaperone 2)
- BTBD16 (BTB domain containing 16)
- CDC42BPA (CDC42 binding protein kinase alpha)
- CHRM3 (cholinergic receptor muscarinic 3)
- CLEC3A (C-type lectin domain family 3 member A)
- CLMB (calcimembrin)
- COL19A1 (collagen type XIX alpha 1 chain)
- COL24A1 (collagen type XXIV alpha 1 chain)
- CTPS1 (CTP synthase 1)
- DEFB115 (defensin beta 115)
- DEFB116 (defensin beta 116)
- DHRS2 (dehydrogenase/reductase 2)
- EDARADD (EDAR associated via death domain)
- ELF3 (E74 like ETS transcription factor 3)
- EVX1 (even-skipped homeobox 1)
- GATA5 (GATA binding protein 5)
- GCLC (glutamate-cysteine ligase catalytic subunit)
- GLIS1 (GLIS family zinc finger 1)
- GLP2R (glucagon like peptide 2 receptor)
- GPR156 (G protein-coupled receptor 156)
- HOXA13 (homeobox A13)
- ID1 (inhibitor of DNA binding 1)
- KRTAP22-1 (keratin associated protein 22-1)
- LRFN5 (leucine rich repeat and fibronectin type III domain containing 5)
- LSM11 (LSM11, U7 small nuclear RNA associated)
- MRGPRD (MAS related GPR family member D)
- MSX2 (msh homeobox 2)
- MYH11 (myosin heavy chain 11)
- NADK2 (NAD kinase 2, mitochondrial)
- NCKAP1L (NCK associated protein 1 like)
- OR10H1 (olfactory receptor family 10 subfamily H member 1)
- OR10H2 (olfactory receptor family 10 subfamily H member 2)
- OR13A1 (olfactory receptor family 13 subfamily A member 1)
- OR1L1 (olfactory receptor family 1 subfamily L member 1)
- OR1L3 (olfactory receptor family 1 subfamily L member 3)
- OR1M1 (olfactory receptor family 1 subfamily M member 1)
- OR4A15 (olfactory receptor family 4 subfamily A member 15)
- OR4A5 (olfactory receptor family 4 subfamily A member 5)
- OR4C46 (olfactory receptor family 4 subfamily C member 46)
- OR4K17 (olfactory receptor family 4 subfamily K member 17)
- OR51A2 (olfactory receptor family 51 subfamily A member 2)
- OR5M11 (olfactory receptor family 5 subfamily M member 11)
- OR5T3 (olfactory receptor family 5 subfamily T member 3)
- OR5W2 (olfactory receptor family 5 subfamily W member 2)
- OR6C76 (olfactory receptor family 6 subfamily C member 76)
- OR6Q1 (olfactory receptor family 6 subfamily Q member 1)
- OR7G1 (olfactory receptor family 7 subfamily G member 1)
- OR8H3 (olfactory receptor family 8 subfamily H member 3)
- OR8I2 (olfactory receptor family 8 subfamily I member 2)
- OR8K1 (olfactory receptor family 8 subfamily K member 1)
- OR9G1 (olfactory receptor family 9 subfamily G member 1)
- OSBPL10 (oxysterol binding protein like 10)
- P2RX1 (purinergic receptor P2X 1)
- P2RY14 (purinergic receptor P2Y14)
- PADI3 (peptidyl arginine deiminase 3)
- PALLD (palladin, cytoskeletal associated protein)
- PDCL3 (phosducin like 3)
- PEX14 (peroxisomal biogenesis factor 14)
- PGM5 (phosphoglucomutase 5)
- PIR (pirin)
- PITX2 (paired like homeodomain 2)
- PLA2G2F (phospholipase A2 group IIF)
- PLA2G4A (phospholipase A2 group IVA)
- POU5F1 (POU class 5 homeobox 1)
- PRDM6 (PR/SET domain 6)
- PTGS1 (prostaglandin-endoperoxide synthase 1)
- PYGB (glycogen phosphorylase B)
- RAB23 (RAB23, member RAS oncogene family)
- S100P (S100 calcium binding protein P)
- SCUBE2 (signal peptide, CUB domain and EGF like domain containing 2)
- SIGLEC15 (sialic acid binding Ig like lectin 15)
- SLC2A8 (solute carrier family 2 member 8)
- SLITRK6 (SLIT and NTRK like family member 6)
- SNX31 (sorting nexin 31)
- SSH3 (slingshot protein phosphatase 3)
- STON1-GTF2A1L (STON1-GTF2A1L readthrough)
- SYNM (synemin)
- TACR3 (tachykinin receptor 3)
- TCEAL1 (transcription elongation factor A like 1)
- TEAD1 (TEA domain transcription factor 1)
- TMEM252 (transmembrane protein 252)
- TPSD1 (tryptase delta 1)
- TSHZ3 (teashirt zinc finger homeobox 3)
- TXNRD1 (thioredoxin reductase 1)
- UBR4 (ubiquitin protein ligase E3 component n-recognin 4)
- UGT1A6 (UDP glucuronosyltransferase family 1 member A6)
- UGT1A8 (UDP glucuronosyltransferase family 1 member A8)
- UPK1A (uroplakin 1A)
- UPK1B (uroplakin 1B)
- UPK2 (uroplakin 2)
- UPK3A (uroplakin 3A)
- VGLL1 (vestigial like family member 1)
- WFDC10B (WAP four-disulfide core domain 10B)
- WFDC13 (WAP four-disulfide core domain 13)
- ZNF552 (zinc finger protein 552)
- ZNF888 (zinc finger protein 888)
- ZSCAN4 (zinc finger and SCAN domain containing 4)
